Carcinoembryonic antigen CGM1 (CD66d)
Therapeutic Target Database, successful target

Gene: CEACAM3
Synonyms: CGM1; CEACAM3; CD66d
Class: Immunoglobulin
Function: Major granulocyte receptor mediating recognition and efficient opsonin-independent phagocytosis of CEACAM-binding microorganisms, including Neissiria, Moxarella and Haemophilus species, thus playing an important role in the clearance of pathogens by the innate immune system. Responsible for RAC1 stimulation in the course of pathogen phagocytosis.

Drugs by highest clinical status
Approved: Arcitumomab
